Organism: Homo sapiens
Source: Harmonizome dataset CCLE Cell Line Gene Mutation Profiles
Set type: cell line
Association: gene-cell line associations by mutation of gene in cell line
Measurement: gene mutation by hybrid capture sequencing

Genes (156):
ADAM28, ADAM29, ADAMTS18, ADCK1, ADGRG4, AFDN, AFF4, AGAP2, AKAP12, AKAP9, ALPK2, ATF2, ATM, ATP10A, ATP11A, ATR, AXIN2, BCR, BLNK, BMP4, BRD2, BRSK1, CARD9, CDK11B, CDK13,
CEP43, CHD1, CNTN1, CNTN5, CNTN6, COL14A1, CSF1R, CSMD3, CXCR2, CYP24A1, DCLK2, DDX10, DGKB, DNAH8, DNMT3B, DPYD, DYRK1A, ECM1, EDNRB, EHBP1, EP300, EPHA10, EPHA5, EPHA6, EPHB1,
EPHB4, ERBB4, ERCC5, ETV1, F8, FCRL4, FGF1, FGFR3, FLNB, FLT3, FN1, FSCB, FURIN, GAK, GHR, GLG1, GPR119, GRIA3, GRIN2A, GUCY1A2, GUCY2C, HERC2, IGF1R, ILK, ITGB8,
ITK, ITPR2, KDM5A, KLK7, LMTK1, LRP1, LRP1B, MAK, MAML3, MAP3K1, MAPKAPK3, MATK, MECOM, MED13L, MTOR, MUC1, NAV3, NCAM1, NEXMIF, NFKB1, NLRP3, NPR1, NPR2, NR1H2, NRK,
NSD2, NSD3, OR2L13, P4HB, PARP9, PATZ1, PAX3, PDE4DIP, PDGFRA, PEAK1, PGR, PIGU, PIK3C2G, PRKDC, PRKG2, PTPRT, RAD21, RASGRF1, RBL1, RECQL4, RGL2, RGS22, RICTOR, RIMS2, ROBO2,
RPGRIP1, RPS6KL1, SACS, SEPTIN5, SERPINB1, SGK3, SLC45A3, SMARCA4, STK10, STK25, STK31, STK40, TAOK3, TCF21, TEC, TFPT, TGFBR1, TMEM123, TNFRSF11B, TNNI3K, TP53, TP63, TPR, TRAF6, TRIO,
TTN, VEGFC, WIF1, XIAP, ZAP70, ZFYVE9

Gene set: NCIH1568
disease: adenocarcinoma; non-small cell lung cancer (lung primary) (Cell Line Ontology, CLO_0008001)
